Organism: Homo sapiens
Source: ChEA3 tissue library, osteoblast
Content: genes co-expressed with the factor in samples of this tissue

Co-expressed genes (300):
ZMYM5, AC063976.7, CLTCL1, DMTF1, POLI, ZMYM2, ITGAV, SLC25A36, ZMYM6, TRPC1, ZNF84, DCUN1D4, ZNF12, RCOR3, ZNF140, CASK, TTC13, ZDHHC21, DNAJB14, BCLAF3, GPBP1L1, BMPR2, CCNT2, SENP6, FNDC3B,
TM9SF2, NPHP3, LMBRD2, ZBTB1, SNX14, ZFP90, RIOK3, UGGT2, FEM1B, COG3, CCDC80, AKAP10, RASSF9, ZNF773, SEL1L, ZNF44, PDCD6IP, EFCAB13, DHX32, RNF139, MORC3, ZNF841, TUBE1, RIC1, SPIN3,
RNF19A, RP11-295P9.13, FBN1, GPATCH2L, POGLUT1, MON2, NPIPB4, ZNF800, CNEP1R1, AKAP11, BTAF1, MARCHF7, TRIM13, TTC14, VPS13A, NEK7, ATF6, UBE3A, NADK2, TMEM106B, TMX3, HEATR5B, ZNF287, PTAR1, SS18,
GPR135, ZNF18, DAAM1, BRAF, ZNF441, BRD10, RNF170, GLS, KIAA0753, ZNF419, ZNF518A, ARID4A, PLG, TMEM267, RNPC3, MXD1, LPGAT1, S100PBP, RAB3GAP2, DNAJC10, CHD9, CASD1, ZFP28, RALGAPB, CLIP1,
CYP2R1, ZNF248, ACVR2A, SH3YL1, CDC16, ZXDB, RAB2B, MFSD8, PCNX1, SLC39A6, SLC35A3, ARID4B, WDR11, STT3B, HACE1, SPOPL, DPY19L4, ZBTB11, ZNF225, IARS1, KMT5B, MRPS31P5, RPS6KB1, CDC50A, DOP1A,
VCAN, TBC1D23, ZNF25, ZDHHC17, RUFY2, RAD17, SOS1, ZNF577, CDK13, ZNF33A, ATP11B, RNF217, ITCH, ZNF638, ITFG1, KDM7A, MARCHF1, TMEM161B, KLHL27, THBS3, ATF2, CYP2E1, STX7, ZC2HC1A, BMS1P1,
CMTM4, ANKRD26, ZNF449, TMEM260, PHF20L1, CPEB2, XPOT, ZNF461, PPM1A, N4BP2L2, LANCL1, EOGT, HCFC2, LONRF1, SCAMP1, MAP9, PPIP5K1, MICU3, TMEM87B, EBLN2, ADAM10, AFTPH, FBXO3, ZNF160, MIA2,
OGT, USP45, RALGAPA1, EDIL3, ZKSCAN1, SGPP1, UBE2W, PFN1P2, DCAF10, AFF4, MAP3K2, ZFC3H1, MEX3C, BMS1P2, CATSPERE, PRSS23, PLA2G12A, AP4E1, SCAF11, NGLY1, APBB2, PJA2, DDHD2, ZNF148, TRAPPC11,
FSCN2, SPPL2A, ZNF770, LATS1, ZNF404, GOLGA2P11, STAM2, CEP290, MTX3, MED23, ANKIB1, ZNF529, CTBS, GOLM2, HECTD2, VPS50, DENND1B, ZDBF2, CAPN7, SOS2, ZNF418, KLHL28, ADAM9, RP11-632K20.7, CFAP44,
PPP4R1L, CLDN12, KDM5B, UBN2, TMED10, HOOK3, PCNX4, SNX13, MYSM1, ZNF189, FRS2, FBXL17, SCYL3, RNF103, KIF3A, CHIC1, CMKLR2, SAMD8, NHLRC2, ZNF846, RABGEF1, SPAST, RNF146, RBAK, GCC2,
SLC66A3, ZNF224, SLC35B3, IFT80, ANAPC4, MARCHF6, ZNF251, SNX25, GOLGB1, GPCPD1, PRKCI, PHKB, FBXO42, GFPT1, GON4L, DMXL1, COL5A1, SPRED1, TAS2R14, RP11-589M4.4, OGA, USO1, KLHDC1, RAB3GAP1, PLGLB1,
ZNF329, ZNF197, ARB2A, GNAQ, TBC1D19, TMEM67, ARFGEF1, TMEM87A, AKAP9, CAPRIN2, CLCN3, TGFBR1, UBE4A, GPR155, FBXL3, TARBP1, CARF, MINDY3, RIMKLB, ZNF605, AGGF1, RBM26, FANK1, VEZT, NAA30

Transcription factor: SKIL (SKI like proto-oncogene)
